Organism: Homo sapiens
Source: KEA3, GTEx.coexp library
Content: genes co-expressed with the kinase across GTEx samples

Co-expressed genes (300):
A2ML1, ABTB3, ACOX3, ADGRF1, ADH7, AFDN, AFF4, ALDH3A1, ANKRD20A11P, ANXA1, AQP3, ARF6, ARK2N, ATG9B, BARX2, BDKRB2, BLZF1, BMAL2, BTBD7, C15orf62, C19orf33, C1orf116, C6orf132, CALML3, CAPN1,
CAPN14, CAST, CBR3, CCDC120, CCDC6, CD164L2, CD9, CDCP1, CDKN2B, CIMAP2, CLCA2, CLIC3, CLINT1, CNFN, CPNE3, CRABP2, CRCT1, CRNN, CRYBG1, CRYBG2, CSNK1A1, CSTA, CTNNA1, CTNND1, CTTNBP2NL,
CYP4F29P, CYSRT1, DENND2C, DSC2, DSG1-AS1, DSG3, DUOXA1, DYNAP, ECM1, EDAR, EEA1, EHF, EMP1, ENDOU, EPB41L4A, EPGN, EPHA1, EPHA2, EPIST, EPS8L1, ERO1A, ESPL1, ESRP1, ETF1, EVPL,
EVPLL, FABP5, FALEC, FAM110C, FAM135A, FAM25A, FBXW10B, FCHO2, FGFBP1, FMO9P, FTLP10, FUT3, FUT6, FZD10, FZD6, GALNT1, GBP6, GID8, GIPC1, GJB2, GJB5, GJB6, GLTP, GNA15, GPR157,
GPR78, GPR87, GRB7, GRHL1, GRHL3, GRPEL2, GSTP1, HCG22, HES2, HOXB1, IGFL1, IGSF3, IL12A-AS1, IL18, IL1RN, IL36A, IPPK, IQANK1, ITPKC, IVL, KLF3, KLF5, KLF8, KLK10, KLK11,
KLK12, KLK13, KMT5A, KRT13, KRT4, KRT5, KRT78, LAD1, LINC00330, LINC00958, LINC01269, LINC01873, LINC02178, LINC02487, LINC02538, LINC02621, LY6D, LYPD2, LYPD3, MAB21L4, MAL, MAL2, MALL, MARCHF7, MAST4,
MEAK7, MPP7, MPZL2, MUC21, N4BP3, NAA20, NCCRP1, NCK1, NCK2, NFE2L2, NIBAN2, NIPAL1, NLRX1, NMU, NPEPPS, OTOP3, P2RY1, PADI1, PARD3, PAX9, PBRM1, PDCD6IP, PGLYRP3, PGM2, PHACTR4,
PIGN, PITX1, PKN2, PKP3, PLD2, PLEKHM1, PLEKHN1, PPL, PPP2R2A, PPP4R1, PRDM1, PROM2, PRRG4, PRSS22, PRSS27, PTK6, RAB10, RAB11A, RAB25, RAB38, RAET1E, RAET1G, RAET1L, RARG, RCOR1,
RELCH, RHBDL2, RHCG, RHOD, RHOV, RIOK3, RIPK4, RNF169, RNF222, RNF223, RNF225, RREB1, S100A10, S100A14, S100A16, S100A2, SACK1A, SACK1H, SAMD9, SCEL, SCEL-AS1, SEMA3F, SEPTIN10, SERPINB13, SERPINB2,
SERPINB3, SFN, SH3GL1, SLC25A43, SMAGP, SNX16, SOWAHC, SOX15, SPINK5, SPINK7, SPINT1, SPNS2, SPRR1A, SPRR1B, SPRR2A, SPRR2D, SPRR3, SPTLC1, SREK1IP1, STK24, STRN, SULT2B1, SYPL1, TACSTD2, TENT5B,
TGM1, TGM3, TICAM1, TMEM117, TMEM184A, TMEM40, TMEM79, TMOD3, TMPRSS11A, TMPRSS11B, TMPRSS11BNL, TMPRSS11D, TMPRSS11E, TMPRSS11F, TMPRSS11GP, TMPRSS4, TPRG1, TPRXL, TRIM16, TRIP10, TTC22, TTC9, TTLL12, TUBA1C, TVP23B,
TWF1, TXN, TXNDC17, UGT1A7, USH1G, USP6NL, VANGL1, VPS4B, VSIG10L, WASF2, WDR26, YAP1, YOD1, ZBTB5, ZBTB7C, ZDHHC13, ZDHHC5, ZNF185, ZNF426, ZNF431, ZNF561, ZNF562, ZNF770, ZNF823, ZSWIM4

Kinase: SLK (STE20 like kinase)
